methylmalonic acidemia and homocysteinemia cblX type
Drosophila melanogaster, Alliance of Genome Resources disease annotations

A methylmalonic acidemia characterized by onset in infancy of severely delayed psychomotor development, failure to thrive, intellectual disability, and intractable epilepsy that has material basis in hemizygous or homozygous mutation in the HCFC1 gene on chromosome Xq28.

Identifier: DOID:0111814
Synonyms: combined defect in adenosylcobalamin and methylcobalamin synthesis, type cblX; HCFC1-RELATED CONDITION; MAXCX; METHYLMALONIC ACIDEMIA WITH HOMOCYSTINURIA, TYPE CBLX; methylmalonic aciduria with homocystinuria, type cblX; MRX3
Parent terms: is a X-linked recessive disease; is a Methylmalonic Aciduria and Homocystinuria; is a X-Linked Intellectual Developmental Disorders
Evidence codes: IEA electronic annotation

Associated genes (1):
- Hcf (Host cell factor): implicated via orthology, IEA based on HCFC1 (Hsa), Hcfc1 (Mmu)
